arcuate artery
Mus musculus, Alliance of Genome Resources curated wild-type expression

Identifier: EMAPA:28215
Parent terms: part of renal cortical arterial system; part of renal vasculature; part of renal arterial system; part of renal large blood vessel
Aspect: anatomical structure

Genes expressed here (13):
- Acta2 (actin alpha 2, smooth muscle, aorta): (TS26, immunohistochemistry) PMID:21181199; (TS28, immunohistochemistry) PMID:21181199; 1 more
- Actc1 (actin, alpha, cardiac muscle 1): (TS28, RNA in situ)
- Akr1b7 (aldo-keto reductase family 1, member B7): (TS26, RNA in situ)
- Aqp1 (aquaporin 1): (TS26, immunohistochemistry) PMID:21181199
- Cdh11 (cadherin 11): (TS28, RNA in situ)
- Cldn6 (claudin 6): (TS28, RNA in situ)
- Csrp1 (cysteine and glycine-rich protein 1): (TS28, RNA in situ)
- Depp1 (DEPP1 autophagy regulator): (TS26, RNA in situ)
- Myh11 (myosin, heavy polypeptide 11, smooth muscle): (TS28, RNA in situ)
- Nuak1 (NUAK family, SNF1-like kinase, 1): (TS26, RNA in situ); (TS28, RNA in situ)
- Pald1 (phosphatase domain containing, paladin 1): (TS28, knock-in reporter) PMID:22354871
- Ren1 (renin 1 structural): (TS26, RNA in situ)
- Zfp87 (zinc finger protein 87): (TS26, RNA in situ)
